microRNA set: GO0006352 dna dependent transcription initiation
Species: Rattus norvegicus
Database: miEAA, miRWalk GO mature

microRNAs (2):
rno-miR-18a-5p, rno-let-7a-5p
